Urinary Bladder
Homo sapiens, miEAA, miRWalk Organs mature

microRNAs (18):
hsa-miR-100-5p hsa-miR-101-3p hsa-miR-125b-5p hsa-miR-129-5p hsa-miR-133a-3p hsa-miR-143-3p hsa-miR-145-5p hsa-miR-195-5p hsa-miR-199a-3p hsa-miR-200b-3p hsa-miR-200c-3p hsa-miR-203a-3p hsa-miR-21-5p hsa-miR-30a-3p hsa-miR-30a-5p hsa-miR-34a-5p hsa-miR-429 hsa-miR-99a-5p
